soluble NSF attachment protein activity
Bos taurus, Gene Ontology annotations

Binding to both N-ethylmaleimide-sensitive fusion protein (NSF) and a cis-SNARE complex (i.e. a SNARE complex in which all proteins are associated with the same membrane) and increasing the ATPase activity of NSF, thereby allowing ATP hydrolysis by NSF to disassemble the cis-SNARE complex.

Identifier: GO:0005483
Synonyms: SNAP
Parent terms: is a protein-macromolecule adaptor activity
Aspect: molecular function
Evidence codes: IBA biological aspect of ancestor

Genes annotated directly (3):
- NAPB (NSF attachment protein beta): enables, IBA
- NAPA (NSF attachment protein alpha): enables, IBA
- NAPG (NSF attachment protein gamma): enables, IBA
